GATAD1 (GATA zinc finger domain containing 1) (part 4 of 5)
Homo sapiens, GTRD 20.06

Method: at least one ChIP-seq meta-cluster of the factor in the promoter, -1000 to +100 bp from the transcription start site

Bound genes, continued:
ENSG00000271380, CRAT, ENSG00000227370, AC026691.1, C17orf75, CYB561A3, GCAT, ENSG00000228791, VPS37C, ENSG00000139323, ENSG00000268133, ZFAND1, ALOX12P2, TREX1, LOC100506235, DNAAF5, PLEKHA8P1, AC121761.2, NUP133, NOP14, PPP1R3C, RGMB, NDUFB10, FMO4, PRR4,
ENC1, GOSR1, ESYT1, SMIM29, ENSG00000268643, NAA38, NCAPG, CSNK1A1, SEC13, KRAS, ZNF585B, SPTBN1, ARHGAP4, CREM, TMEM18-DT, SYAP1, TBX6, DIMT1, SZT2, ANKIB1, ENSG00000228175, KPNA3, ARHGEF2, TIMM8A, PLK1,
SYCE2, CFAP52, SDF2L1, CXCL17, POMP, CENPT, LINC00853, TMEM14B-DT, GSDMD, DDX10, AGO1, TMSB10, ENSG00000253603, MRS2, PDZD9, HINT3, BBX, TTK, POLR2E, MRPL3, LIG4, ANKRD13A, DUS3L, FMNL3, HOXC4,
LOC105372430, ZSWIM4, ENSG00000267191, LRCH3, SPAG9, SSUH2, RAB6A, SLC26A6, TRAK2, MYD88, GLRA1, RBFA, HOMER2, ENSG00000271857, H2AC17, ATG16L1, FAM3C, SUPT20H, SLC30A7, LENG9, ZDHHC1, CDKN2C, COTL1, LINC01730, MAST4,
COPS8, SEPHS1, AL022157.1, SLC39A3, CHURC1, THEM6, EFCAB13, VPS8, OPTN, ZNF638, AC004263.1, SNORD18A, TSHZ1, RPL13P5, TERT, THOC1, RNF26, AC025262.1, CCT6A, PLXNB1, ENSG00000151327, HLF, RAP2C, SNX12, FLVCR1,
TRAIP, CHD4, POLR2M, DNAAF10, WDR38, LINC00667, SUN1, USP48, PLEKHB1, NONO, SAAL1, CNPY3, TGFBR3, PMPCA, ASPSCR1, ENSG00000233098, MAP4, RPL41, ICAM4-AS1, CALCOCO1, ZCCHC10, AL355001.2, ANKRD13C-DT, ENSG00000267022, ACTN4,
AC069185.1, L3MBTL2, RPP14, SMC4, HIPK1-AS1, FANCG, MCU, GCNT2, SPATA4, DNAI4, PSMA7, PPP1R8, IGLV1-51, MKNK1, PDHA1, COPB2-DT, ZNF322, MCPH1-DT, CRCP, MACO1, IL5RA, RCC1L, FBXL12, BRMS1, KIAA1671,
EXOSC7, DRAM2, OGFOD1, VPS28, BCDIN3D-AS1, ARFIP1, EPCIP-AS1, LOC105371240, VCPIP1, ORMDL1, RERE, COMMD3, HARS1, TRPT1, LINC02777, CEP89, SLC9A3-OT1, ZNF230, CRYBG1, MIR6853, COG5, NEK9, COX6C, LOC124902280, STK38,
SMARCE1, MKLN1, LIN54, S100A11, MPI, MEIS1, ENSG00000245910, ZNF267, ZNF444, RSPRY1, AFMID, UGDH, CETN2, ENSG00000251131, ENSG00000258384, DPM1, PDSS2, GNL1, CLIP4, LEMD2, TBC1D16, CPLANE2, SLC15A4, ENSG00000248161, AC079305.1,
SLMAP, PKMYT1, NR1H2, ADIPOR2, RHEB, ARFGEF2, CD19, ZNF852, ARL5B, RAB7A, ATP6V1G2, CHPF2, UBAP1, GPR155, FBXO25, SFT2D1, ENSG00000249673, PPP3CB-AS1, CLN5, GEMIN7, TMEM167B-DT, SAXO2, EFTUD2, UQCRC1, RMND5A,
ABCA11P, RAB5IF, PYGO2, FAM86B1, AP4E1, CRK, FBXW9, R3HDM2, DLC1, NACA, TYK2, MTA2, SLC25A5, SUGT1, USP20, FRG1BP, IRF3, BRINP3, ENSG00000244879, PAIP1, AC112907.3, DUSP14, CCNG1, AP3M1, PGS1,
PCGF1, PSMF1, ZNF316, MCM6, MYORG, AFTPH, HMGN3, ENSG00000242759, CCDC80, SLC20A1, VAMP8, KDM8, PRLR, ARL6IP1, ZFYVE9, PPCDC, MAOA, SLC39A8, CDC42EP2, FOXP1, CCNK, TENT4A, TMEM170A, ALG5, KLF4,
VKORC1, ENSG00000261002, ENSG00000282206, ELP1, AL023881.1, TNNT2, ZNF599, AC098850.2, LSR, ENSG00000260285, ZC3H10, ENSG00000230952, SNAPC1, AC067930.1, TUBA1A, N4BP2L1, GTF2B, USP19, BLOC1S5, RPL26, SEC22C, RRM2, RREB1, PIGM, SVOP,
MAML1, VLDLR-AS1, TRAF1, RPS6, RPL23AP21, SLC12A4, SEC24C, ENSG00000273084, MEX3D, LINC01116, LPAR6, ODAD3, OPRM1, NDUFS4, ZNF610, ICE2, SYNJ2BP, PDK3, ZFAND4, WWOX, ARSD, LOC122526780, MYL5, SLC25A26, LHPP,
HACE1, GLRA2, GGT7, PCM1, MTDH, ALG10B, AC020765.2, NAA60, NOL7, WDR13, UMPS, HEATR1, SNRPF-DT, RPL34, ENSG00000179362, ERI1, P3H1, ITPR1-DT, LSM7, ENSG00000159239, PIEZO2, UFC1, AL807757.2, GPBP1, STIP1,
SEMA4B, PSENEN, SECTM1, USP43, MRPS31, CLSTN1, NAMPT, NEK4, ANKEF1, GSTCD, MAP3K10, VRK2, DCAKD, RAB37, FAM204A, SIRT7, TARDBP, PKD1P6, MMS19, AATF, EPRS1, ENSG00000213297, SPATA41, DRG1, CYP2AB1P,
TUBB2A, ILF3-DT, TASOR2, MDP1, CTBP2, AP002478.2, SEPTIN7P9, OSBP, FAM86HP, AC017002.1, ZBED6, EXD2, FAM156A, MAP3K7, TRIP11, ZNF79, KHDRBS3, LOC124900372, TTR, HNRNPK, GABPB1, ZFAS1, FIRRM, HNF1A, FLJ33534,
ANAPC7, ENSG00000229388, ZSCAN26, HPS1, MYL6B, AC026458.2, PRODH2, LINC03065, SLC1A4, PTPRG-AS1, SNAI2, HAPSTR1, ENSG00000228043, TARS1, CACYBP, TMX2-CTNND1, ZNF789, NAA50, MOB3C, LERFS, APOL2, HAUS7, LRRC75B, ZSCAN5A, FADS1,
AC145285.6, ZMIZ1-AS1, RN7SL774P, CES5A, CCDC15, NBAS, WBP2, ENSG00000272734, H2BC12, U2AF1L4, AC012645.4, KLK2, ENSG00000225442, MAGOH-DT, CNIH1, TVP23B, PIP5K1A, PARP1, AGAP1-IT1, ASCC1, SDHAP4, ENSG00000263063, RNF41, ENTPD2, ABHD5,
CYB5A, AC093904.1, MBOAT1, CP, ITPR3, ENSG00000229582, VTA1, ANAPC4, UQCRH, ATP5MC1, LYPD5, HEXA-AS1, RCC2-AS1, BMP1, CAD, CHMP4A, NDUFV2-AS1, RNASEK-C17orf49, PDSS1, ENSG00000255121, TRIB1, KMT5B, OTULIN, PPP3CA, TZMP1,
TCIRG1, ANKRD2, ENSG00000231304, PUM2, NDUFA13, SLC35F5, YLPM1, MED30, ENSG00000216519, AC009133.4, PHKA2, NETO2, ARRDC1-AS1, AL391335.1, ENSG00000260778, YAE1-DT, MAFK, ALDH6A1, EPAS1, LOH12CR2, STK38L, LINC01140, ZNF785, ABCA1, TMEM51,
AL357314.1, PDE4D, AC008622.2, PTGR2, TIMMDC1, YTHDC2, HCN1, ZBTB22, COQ6, LOC105274304, KAT14, DDRGK1, CACNA2D4, ENSG00000279711, MRM3, GET4, AC007566.1, GOSR2, VPS39, PRUNE1, UCK1, LOC127814295, MIR3613, COX15, HSDL1,
KYAT1, MIR4479, NUP93, DNAJB1, ALDH3B1, ENSG00000227946, URB2, LPIN2, MIS18A, AGAP2-AS1, SWAP70, ACSL5, ZNF431, ZNF34, KDM5C, MRM2, FARP1, CA5BP1, FAM32A, ANP32A, SHB, SLC22A5, DNAAF19, AAR2, PDIA6,
EMC9, MAN1A2, CATSPER2P1, TOPORS, CFAP418, TMEM245, SEC23IP, AC015795.1, DHRS13, AL359397.1, WDR87, ENSG00000274430, ACTN3, MCRS1, MIR4466, CLDN12, FANCM, IFT81, CDKN2B-AS1, ZNRF1, TBC1D32, CLASP1, AEN, LYRM4, MAT2B,
FBXL9P, CCDC159, MCM3, GTPBP6, FOS, RASSF3, AC002470.1, MICOS13, RPL37A-DT, CLUHP3, AC023347.1, SNAP23, LASP1, TNFRSF10A-DT, ID1, R3HCC1L, COA6-AS1, MYL6, ENSG00000245750, RPL10, SLC13A3, UQCRB-AS1, ENSG00000248740, MVP, NQO1-DT,
CLK2, RB1CC1, FLOT1, ACP1, DNAJC3-DT, LYRM1, IFFO2, GTSE1-DT, OPLAH, CACNB3, AL033381.1, LTBP1, P4HA2, SNORA50C, PSMG1, ENSG00000248515, ENSG00000278773, COPS3, TMTC4, HDAC6, ENSG00000260714, ENKD1, TMEM203, SH3GLB1, TNIP1,
PFDN2, ZBTB5, AMD1, HRAS, SLC66A3, ENSG00000254854, AC008608.2, HIST2H2AA3, TRIM28, FBXW8, PCDHB13, OTUD3, LOC124906194, ETV6, UBE2O, ZNF568, RPL23A, ENSG00000231547, RSRC1, AC130343.2, ISY1, PFDN4, ATP1B3, MRPL36, AL353771.1,
ENSG00000276784, ENSG00000273654, TICRR, OARD1, LINC02226, PIGBOS1, SLC38A6, CDCA2, MRNIP-DT, CSNK1G1, GLYCTK, KIAA0753, CCDC68, DDX19A-DT, AC005696.1, CACNA1A, AC244453.2, C1orf174, NCBP2, VASP, SOWAHC, USH1G, TTI2, NPRL3, COPS5,
ENSG00000262879, YJU2, CGRRF1, ADD1, GOLGA7B, BLCAP, AHCY, KIFAP3, PMP22, DPCD, COL16A1, BBC3, CEP76, RPS6KA3, NOMO1, SERPINI1, ANKRD17, ENSG00000250222, KBTBD2, AC009961.1, GLIPR1L2, POU2F1, HSCB, RPL7, ENSG00000232202,
RAD51AP1, MARCHF7, DNMT1, ENSG00000213160, NMNAT1, TMCO1, SNORD50B, AMDHD2, ANKRD52, ENSG00000267618, HDHD2, TRAF3IP2-AS1, FUOM, SLC25A3, CNNM3, RCCD1, RAMP1, ZNF71, SUCO, HK2, MCM8, PUF60, ATPAF1, MAPK14, PTGES2,
SNAP29, GNAI2, ENSG00000256500, ZW10, CLPX, KDM2A, SYT14, AL136309.4, ZNF384, LRRD1, VDAC3, PKN2, ENSG00000248821, CSNK2B, EIF4E3, AP000781.1, ENSG00000237864, RNU6-728P, ZNF687, ZNF564, CRKL, ELAVL1, DLGAP4, ENSG00000226747, ENSG00000144455,
COQ8B, NELFB, CACNB2, DSCC1, CLTA, SNHG10, ZCWPW1, ZNF625, PPP1R10, AP001496.2, ENSG00000215154, CISD2, NDUFV3, ENSG00000184220, SLC35C1, TBC1D8B, PRIM1, AC145285.2, LOC101928525, SEC24A, FAAH, PISD, ECPAS, ROBO1, HAVCR2,
PURG, RIC8B, NRIP1, KIAA0586, DCAF15, ZNF296, ENSG00000004866, PI4KA, SAP30, PIAS4, SLC25A10, RFC4, ENSG00000280046, CASP8, SLC2A4RG, IFT22, LAMP1, SLC35A5, ARAP1, CAPN7, MUS81, ABHD12, CHCHD6, ENSG00000283196, CFAP36,
LRWD1, OAZ2, ZNF781, AC064836.3, CMC2, OSTM1, SMARCAD1, ANKRD13C, BABAM1, IKZF5, CYP51A1, TICAM1, ZNF432, ADRM1, GATM, MTHFR, TSEN54, AL137009.1, CDC7, ENSG00000228616, CNTN2, FAAH2, RORA-AS1, PLEKHM2, CLCC1,
FN3K, PSMA6, PRMT2IP, MAPK1, AL158211.3, LOC101927572, BANF1, ENSG00000233058, FAM219B, PLXND1, IBA57-DT, KIF23-AS1, TIMM50, RN7SL525P, EDRF1, DRC12, METTL26, PPP1R3D, CDC42BPA, BLZF1, ENSG00000272438, RNY3, TP53TG5, ALKBH8, ENSG00000279048,
SCRT1, ARPC5L, KIFC2, H3-3A, ENSG00000230866, SUB1, BMS1, CFAP65-AS1, SPINDOC, ENSG00000272967, SLC7A7, TMCC2, ENSG00000272969, AC100835.1, ZNF514, LRRC14, ADGRB3, ARHGAP18, AK5, AC092171.4, BCAP29, SPAG7, ALKBH1, VMA22, ENSG00000278922,
TUBGCP5, CARNMT1, SALL4, XAB2, ENSG00000250999, SH3D19, DHX34, ENSG00000254635, CFAP69, NAGA, BCAS2, SLC4A7, PKD1L2, SPCS2, LINC02029, ENSG00000283528, ENSG00000260156, IFNGR1, AP001363.2, SPRYD4, QSOX1, STMP1, MAPRE2, OAZ3, MKRN3,
MXRA8, TBC1D25, SYNJ1, TPGS1, PITRM1-AS1, CATSPERG, RNU6-2, NDST2, MAP4K5, ENSG00000275688, SNAP25-AS1, SUFU, STAG1-DT, MIIP, UTP25, JTB-DT, ENSG00000253919, TPH2, MELK, TRMT1, KIF2C, RNASEH2A, DIXDC1, ENSG00000268173, BTNL12P,
H3C4, RNFT2, SNRPG, CCNB1, RASAL2-AS1, ENSG00000259088, PGAM1, PIP4P2, WASL-DT, PRKAG2, KLHDC10, FAM161B, MTCH1, LINC01843, ID2, ENSG00000234678, BX284668.6, APP-DT, TGFBI, NHEJ1, SZRD1, NBPF11, THAP11, POTEF, IKZF4,
TEX261, PIGA, MIR3143, CEACAM16-AS1, MLST8, RBMS1, MEPCE, G6PC3, LRP4-AS1, SRPRA, HDAC7, THAP9, TMEM11, AP000936.1, SRRM1, ARRB2, KATNA1, RAB13, NIP7, TCF25, SLC25A46, RNF216P1, SLC38A2-AS1, ATP5PO, DKK1,
ENSG00000231909, USP54, DNER, FHIT, BAHD1, MRPL28, GMPPB, TBC1D5, SQLE, RAD18, TIMM17B, BLVRB, POLI, MARCHF4, RPL23AP8, CLUH, ACAT1, CEP152, RTL10, AVIL, MIR7153, SF3B6, AC008897.2, IGLV1-36, RBM10,
IL6ST, SCAMP3, LDHA, ISM1, HSD11B1L, AC011815.1, WDTC1, ZSCAN30, LOC100652758, AMER3, OGFOD3, CLDND1, SERTAD3, SOX6, EOGT, PSMD11, ESRRA, COL12A1, RIT1, NEU1, EMX1, ENSG00000238279, SPOUT1, SRRM2, ZKSCAN2,
RPL36, ACTL6B, PTPRG, ABCE1, SNORD15A, FAM222A, ERBIN, ENSG00000280138, RPSAP31, TRMT11, RPL31, FASTKD1, PHF12, VTN, MOGS, UQCR10, FSAF1, IPO8, ZNF596, ENSG00000279253, THNSL1, DGCR8, PIGL, ENSG00000229143, RPS2,
EFCAB5, ST6GALNAC6, RBBP4, AGAP2, ENSG00000279879, RLF, LINC00240, MATR3, LIX1L, PSD, ENSG00000271495, PCYOX1L, ENSG00000257767, CNPPD1, MPHOSPH8, NR4A1, KNTC1, RBL1, AKAP3, FGFR1, AGBL5, PHAX, ENSG00000264093, EXTL1, DPF1,
OXLD1, MMADHC, HOXC10, DNLZ, ENSG00000228737, CDK5RAP1, DNAJC11, ZNF675, NDRG1, SEPTIN1, NEURL2, NFIB, ENSG00000224916, U2SURP, PNN, DLG2, ICA1L, AL591222.1, AL451137.2, MYCL, NRBP1, ENSG00000272250, PTK7, ENSG00000263293, ENSG00000254929,
CENPBD1P, PKP3, ABCD1, MTTP, ENSG00000273571, ENSG00000270607, LNC-LBCS, MAPK8IP1, LSM4, SPTLC1, NPTN, DNAJC3, AKAP1-DT, C12orf75, ZNF529-AS1, UCHL3, RESP18, SHF, WTAP, ZNF569, BSX, ATF6-DT, ENSG00000275645, COPS9, PFAS,
VEZT, H2AC13, MCCC2, MBNL1-AS1, AL513165.1, BOLA3-DT, PAF1, TMEM140, MAP1S, ENSG00000260657, YBX1, USP35, SMU1, CHST13, COA5, ZNF460, CYP4F11, YWHAB, ERO1B, UBAP2, MARCOL, MBD3L1, TSLIG2, AL357140.2, ABCB7,
DNAI7, EVI5L, ZNF33B, RPL32P27, NR2C2, RNF20, LBHD1, BNIP1, MARCHF8, ALDOA, RBX1, MRPS17, RAPGEF6, BBS2, INTS5, AL445248.1, HAUS2, CABLES1, ENSG00000259641, ZNF543, RPSA, ATP5MF, EXD1, BRD9, RBM33-DT,
ENSG00000280151, TMEM263, SEPTIN5, M6PR, ENSG00000264668, ARX, ESF1, ARF6, ZNF335, GSTO2, IL6ST-DT, AC112220.2, HILPDA-AS1, SSC4D, ERCC3, SLC12A2, AP003119.3, CCDC3, ETFB, PEX14, LOC100505942, PCYOX1, SEC61G-DT, AC074044.1, SCARNA13,
ETFBKMT, IFT52, GSK3A, TRIM13, ENSG00000268107, ENSG00000271849, CCL15, GTF2H5, GLOD5, ROGDI, SSR4, LOC100130612, ENSG00000255507, AC087749.2, LINC02008, LSM5, AKR1C3, CDC14A, LINC01012, PRDM1, H1-10, FAHD1, CCT8, NOC4L, TM9SF2,
ENSG00000255992, S100PBP, LINC00921, CEP120, PAPSS1, KHSRP, MAN2B2, PDIA3, NFIC, HP, TMOD3, ZNF609, ENSG00000256448, GNRHR2, TPR, NGLY1, IRX3, GSX1, ATP6V0A1, TBC1D10A, SHBG, GFI1, HYAL3, LRIG2, TAGAP-AS1,
ENSG00000218617, MRPS28, FAM186A, MCF2L, AATBC, SPACA9, NPHP3, HMGB3P22, AHCYL2, AC009720.1, RN7SKP11, MRPS9, ZNF334, AC008443.3, RBM42, AC126773.6, FAM20B, DSP-AS1, LIAS, MTR, ASF1B, C11orf24, CARMIL1, LENG8-AS1, ETHE1,
RNF215, FBXO8, ZNF358, MIR5695, PANX1, SSTR5-AS1, EIF2AK3, TMEM259, MIR22HG, POLE3, AKR1D1, ZHX1-C8orf76, DDX31, FEZF1-AS1, SRSF5, NKAPD1, ENSG00000273049, YBEY, NECAB3, ATP11A, TOB1, PPIF, WASH2P, CTNS, ENSG00000171570,
UPF2, TAX1BP3, TRMT10A, REEP5, GLT8D1, ADRA1D, AL139246.5, SEMA3G, UHMK1, TMPOP2, UBE2J2, RNU4-1, XPO1, TBCB, ENSG00000197943, MRPL49, CAMTA2, SH3PXD2A, CYREN, ELOVL6, ENSG00000262728, ADAP1, EXOC1, DESI2, ENSG00000230185,
MEF2C, GLG1, PHLDA3, SAP30L, PTPN12, STRADB, ERRFI1, GOLPH3, PEMT, SNHG3, APOOL, CDK5RAP3, CCDC92, NARS1, MYH9, SNHG17, RNU7-160P, CFAP410, CHD9NB, H2AC20, NFX1, ZNF616, ENSG00000256164, E2F5, AL356652.1,
ARFIP2, TSHZ2, RASIP1, VPS16, TEN1, GTF2IP12, MAMSTR, ADH5, TENT5A, IGF2R, ZBTB26, ENSG00000278144, RPS4X, MAN2B1, LINC02028, LAPTM4A, ENSG00000270419, QKI, SEMA6C, RBPJ, RPL13AP20, ANKRD17-DT, MRPL46, ACTR3B, YARS1,
ENSG00000228816, SQSTM1, MAGT1, ZMYM5, RAB24, KDELR2, PSMB1, PRPF40B, FHL1, HS3ST2, INTS13, ABCC6P2, CNEP1R1, AP002433.1, CRBN, RRP7A, TRA2B, ENSG00000233937, RBM26-AS1, RAB35, ALDH3A2, DNAJC13, ADPRHL1, LOC105369167, C19orf33,
ENSG00000245059, DDX3X, ESRP2, GPRC5D-AS1, BHLHE40-AS1, DUSP16, ENSG00000272869, AL158835.2, CPB2-AS1, FAM135B, NBEA, LINC02139, TLE4, GANC, SLC25A4, SMO, NHLRC3, COX20, NUF2, SFRP4, NOL12, ENOSF1, ZNF674-AS1, ENSG00000203804, TAFAZZIN,
CSTF2T, STEAP2, AC092944.1, SLC25A42, C2CD5, PDIA5, DLG1, DEDD, ENSG00000274874, HDAC4, TUBB, IDH3G, LCA5L, SOCS3-DT, MRTO4, ENSG00000238287, ENSG00000234556, ETFA, TRMT10C, RCAN1, AL356488.2, CWC25, MOB3B, KRABD4, ENSG00000167774,
ZNF324B, ZSWIM9, SEC11C, KRT8, ASB8, HEATR5B, SRRD, CD109, FUCA1, SLC35D1, ENSG00000215447, EEF2, NKAP, ENSG00000275406, MBD6, ENSG00000272662, ECH1, MRPL14, MPHOSPH6, NOL11, TXNIP, DLG4, MIR4470, ENSG00000253882, SARS2,
COPS7A, GTF2F1, ZFC3H1, ZNF646, NDUFC2-KCTD14, CDK1, ALYREF, ZNF461, CENPO, AAAS, CABIN1, MAF1, ZNF576, NSMCE3, MRPS23, ZNF518A, AP5S1, CA11, SRA1, TTLL9, AC078850.2, MIR4727, SMIM2-AS1, SEL1L, MECR,
HCP5, KLRK1, RPS20P29, ELF1, FOSL1, ZNF584, SNHG29, PURB, POLL, ENSG00000158169, INO80C, ENSG00000257433, FAM174A-DT, CNNM2, SIK3, TIPIN, AGL, HSPA4, SDHAP1, GTF3C2-AS2, RAD9B, SEH1L, PRMT3, DUSP28, RPL36AL,
SLC25A5-AS1, AEBP2, GTF3C5, EIF3F, RNF111, ZNF709, TOE1, SHC4, CDC42SE1, HMBOX1, TXNDC11, ACTN1-DT, TRAF2, ZNF207, GFM1, RNVU1-28, DZIP1, ZNF554, CDH10, AL161668.1, TRMT5, ETS2, BRAP, EPHX2, ACVR1,
RPL35A, ACTR6, GPALPP1, TMEM144, RPL7P30, ENSG00000267265, OTOP2, BLTP1, DPP7, ENSG00000236677, UQCC5, OMA1, CLASP2, TOP6BL, NCMAP, AP5Z1, CHPF, SNX2, PVT1, GNPDA1, PMS2P7, ATP6V1D, NEK2-DT, TSPAN12, NPC1,
IPO4, AGBL2, RPL21, DNAJC18, ALG9, AC010654.1, SCTR-AS1, KCP, LMNB1-DT, CD8A, NLRC4, EIF5, NUTM2A-AS1, RNF14, ENSG00000257489, CLIC4, FBXO34, FLNA, TACC1, RBM14, TMEM198, RNF115, ATF2, BIN3, KIF9,
FEM1B, ZFP69B, ARPC4, RIC8A, PFKFB3-AS1, BRPF3, GUCY1A2, SARAF, BIRC5, HCST, ADAM9, EIF4EBP2, CCN2, HSP90AA1, FBXO42, WBP4, FRG1, MAFB, PRKCSH, FAM216A, COPE, ATP6V1G2-DDX39B, ASXL1, ENSG00000175170, SLC2A14,
ERMAP, DMAP1, ENSG00000271430, ENSG00000233509, NAA35, PDXP-DT, TMEM80, SMPD4, ENSG00000228839, NXF1, CFL1P1, DBI, AL133551.1, AMOTL2, MASP1, DDX54, PPIL4, GIHCG, CTDNEP1, ENSG00000280734, CDCA7, RF02164, ZSCAN22, HPD, UBE2G1,
AP003396.3, MIGA2, IST1, AK6, CENPQ, DEPTOR, AC009093.4, SAP30L-AS1, UTS2B, AC004771.4, REXO1, OLA1, ZBTB12, CRIPT, DPY19L4, ZNF628, AP001412.1, ZDHHC17, RRS1, TUBB4B, ENSG00000272772, CMTM3, CKS2, SLC2A3, DGCR6L,
CDKN2AIP, TALDO1, SERTAD3-AS1, TAF1A-AS1, ENSG00000264920, HEXIM1, RPL7L1, STAG1, ENSG00000197099, ENSG00000255254, MAPKAPK3, PPRC1, MARCHF10, MSL2, LOC124904634, AC233280.1, ZFX-AS1, ENSG00000260101, ENSG00000212127, BIVM, NARF-AS2, PRDX2, CDK13, NNT, DPP8,
USP49, CYB561D1, ACOX1, LINC01285, AAMP, RPL35, OS9, PABPC1, ZSCAN23, ENSG00000272259, AGK-DT, ENSG00000258465, SCAND3, PTGR3, KEAP1, TK2, ENSG00000228015, LZIC, DEPDC1, RNU5E-1, AL731577.2, GOLPH3L, SMS, MAP2K5, ENSG00000273299,
GNAL, MTSS2, RPL22L1, DHRS1, AC104187.1, RANGAP1, RNU1-2, LOC124905134, DIAPH3, SDHC, ENSG00000238150, ENSG00000231113, PPP5D1P, TMEM266, LEO1, NPM3, SCRN3, LRPAP1, SPA17, WDR35, ENSG00000272524, GMPR2, GRB7, MBIP, USP39,
ENSG00000252192, SAMD13, PROCR, AL161421.1, PRDX1, SLC7A6OS, CHEK1, NDUFA9, PPM1G, PIGC, DUSP2, CCL27, SPIN3, DBIL5P, PIERCE2, EIF2AK2, PTGES3, LINC02532, DOP1A, ZNF684, CCDC169-SOHLH2, CAB39L, SLC26A2, ENSG00000228265, COX16,
MAP2K5-DT, MTAP, AC105137.2, TPX2, LOC105377261, RPS7, EXT1, TMEM91, IFTAP, SLC67A1, PDK2, CLUL1, RPN1, TSEN15, AC015912.3, AC108868.2, ACY1, LIMCH1, ACTG1, TTLL1, LINC00261, SLC7A5P1, DYNC2I1, SMDT1, CEP19,
CYB561, HEBP2, RPL37, XRN2, H2AC16, ANKRD24, ANKRD46, ADD3, ENSG00000255508, EEIG2, LTA4H, CHMP6, ENSG00000266904, TMEM198B, MTNAP1, ENSG00000236168, NEDD9, ATXN7L2, IRF2-DT, SLC27A2, IL7, PARP10, BAZ2A, NCAPG2, ENSG00000273015,
FIS1, RNU12, RPH3A, CUL4A, RASAL2, ARHGEF17, TTC14, AP1G2, RP9, MNS1, LOC102724087, AC051619.8, C19orf12, MITF, LOC124900291, SEC22A, APOBEC3B, MIR4695, B4GALT5, KIF11, HTRA2, G2E3, GPN2, ENSG00000282278, SMG7-AS1,
PGK1, ABHD14B, MB21D2, PCNX3, GSK3B, ENSG00000272741, ZHX1, TNFRSF19, ZNF346, RABL3, INPP5B, PSMB5, ZNF706, ADSS1, SNORA14B, YWHAE, ZBTB40, CCN1, PSMD12, VIRMA, AC002128.2, RANBP10, MTIF3, ENSG00000255401, USP3,
ENSG00000280571, PSMA3-AS1, TSTD2, ZMAT3, COMT, PWP2, TMEM128, STAT2, NAT14, BTN2A3P, ING2, SULT1A2, ZNF622, AF129075.2, MRFAP1L2, TBL1XR1, PPM1H, TSPAN4, PCBP4, ENSG00000140650, MARK3, SETDB2, POMT1, IKBKG, FAF2,
TTC8, NXN, EDEM1, PPIG, LIMK2, STRN3, CHD1, ZNF833P, ENSG00000230832, ZNF549, RNF139, IQGAP3, SOCS7, ENSG00000230955, ENSG00000283590, PRKAR2A, YAE1, FERMT2, AC103952.1, TADA2B, ZNF407-AS1, RPS10-NUDT3, MRPL42, ELMO1, GATA2,
BET1L, BCAT2, GINS1, PPIL3, FILIP1L, SMARCC2, FTCDNL1, RBM48, RN7SL2, NTPCR, LACTB2-AS1, UBE4A, ENSG00000225880, BRME1, FBXL2, TGIF2, SULT2A1, FZD4-DT, TBPL1, CNIH4, ATF1, ADAM10, MIS18BP1, UIMC1, IPO7,
PTTG1IP, S100A16, IFT88, IQANK1, PRKAR1A, MARCHF9, OVCA2, LIMA1, HSPA5, ENSG00000276116, ACBD4, TMOD2, MKRN1, TAF3, RMI1, TNFSF4, CHD2, RNU2-17P, AL590787.1, STOML2, ZNF273, TRPV2, DEPDC5, TNRC18, SNORD118,
ARB2A, SKIC3, MRPS24, SUPV3L1, FAM222A-AS1, S100A13, OSGEP, TCEAL8, AC010335.1, RCOR1, SUPT16H, AC093620.1, STXBP1, AC098934.4, VPS11, ZNF213-AS1, SDAD1, ZNF484, HASPIN, PDCD5, SDHAF3, POLR2D, ENSG00000248503, NTHL1, EBPL,
ARHGEF9, FAM88B, NUSAP1, BNIP3L, MYO10, SYNCRIP, ASTL, TTC21A, RPRM, DBNDD2, TXNL4A, EEF1AKMT3, TCP1, PLAC8, PDLIM7, CISH, ATP6AP1-DT, ADM, ZKSCAN5, NIPSNAP3A, LRP6, FAM76A, UTP4, LIPT2-AS1, RPS23,
MIR3181, HOOK2, URM1, PDE7A, CYP2U1, SCO1, CCZ1B, ATPAF2, TMEM65, SPTBN4, DUT-AS1, PTPN6, BMI1, TXNRD2, ZFYVE26, FMO5, EIF4A1, PLEKHG4, FANCI, ZFP36, URAHP, ZNF233, SLC33A2, METTL5, TM4SF5,
HSD17B12, DOHH, HSPD1, ENSG00000166272, H4C5, GLIPR1L1, TEX14, DDX5, CHMP5, B3GNT3, MAP2K1, MRPL53, ZNF607, SAR1B, SMIM24, SHARPIN, GATB, FAM199X, AC092295.1, ABT1, ECI2-DT, HSF4, IRF9, RPS14, AP002761.4,
TNRC6C-AS1, HSPBAP1, SDHAF2, DGAT2, MLX, TAF1C, SWSAP1, BDNF-AS, PIGN, LINC02209, ESPN, BLOC1S2, RABGEF1, KAT5, FAM234A, ENSG00000260018, TFIP11-DT, IMPA2, SPART, C6orf89, LINC02525, ECE1, AIFM2, MAN1A1, TOR4A,
CFAP276, SNX16, CHTF18, ENSG00000203497, CRAMP1, HAPLN1, HSPE1-MOB4, ENSG00000277524, VPS13D, WDR35-DT, MLLT10, MEST, TCOF1, HEY2, TIMM22, MRPS12, SOS1, CRYZL2P-SEC16B, FUT1, FNTA, C15orf40, LOC107986951, FOCAD, CMTR1, EEPD1,
MORN1, MAGI1, CXXC5, TSPAN19, ZNF786, KDM7A, PIERCE1, LINC01547, ACBD7, LPXN, CHRNB2, FTSJ3, SUMF2, RN7SL382P, CHD8, CAMLG, ENSG00000224157, FLJ30679, TCHP, RNVU1-26, SNORD42B, HIGD2A, NOX5, DBR1, AADAT,
HAUS8, NDUFS6, MCRIP2, MYO6, SAMM50, MRPL10, MRPS10, ENSG00000217801, RRAGC, MVK, TNS3, TGOLN2, FAM174B, AGTRAP, CREB1, SEM1, ASB13, FAM185A, SECISBP2L, SLC24A1, RNF187, DPH7, APC, ENSG00000260093, PES1,
ENSG00000269038, DLX3, B3GALT9, CCDC146, ENSG00000230124, FBXL20, B3GALT6, AC004233.1, HK2-DT, CEBPA-DT, DDR2, TRAPPC8, SELENOOLP, JMJD4, MAP4K1, KIDINS220, BROX, NOXO1, AL354813.1, CCDC85B, AL031665.2, FAM89B, MYPN, SPEF1, ISG20L2,
RING1, AC025283.2, DLX4, AC120024.1, PKM, ENSG00000248275, AP000692.2, AC091979.2, RPS8, MRPL50, C2orf68, ENSG00000216775, ENSG00000259164, QTRT2, ENSG00000260281, EMID1, H1-9P, MME, ENSG00000257303, LTB4R2, LINC00706, ZNF696, TUBA1B, MGST3, HPS6,
PSMB4, AL357078.1, RABL6, EXOC3L1, CWC22, YBX3, C19orf38, UBL7-DT, HLCS-AS1, CLTC, ENTPD3-AS1, CNOT7, TPD52L2, FBF1, MIR4295, TXNDC17, NUP85, GTPBP3, RITA1, PLA2G12A, MRPL11, CCDC91, LIN28B-AS1, AC005256.1, UBE2N,
TLCD3B, COG7, ARRDC3-AS1, AC135050.5, IFT70A, CENPP, GNB1L, CHCT1, MRPS22, SNORD49A, ENSG00000255513, SPG11, ZNF25, ETV2, ERCC4, P4HA1, CIP2A, ODAD4, FKTN, MISFA, ADO, EMC1, CYTH1, VPS53, SLC71A1,
UTP15, HSPA6, TDG, SLC51A, NKAIN1, DNAJB11, SNHG32, ENSG00000255198, TMEM14B, MTMR9LP, NEIL2, SMAD2, PPP1R12A, RFX2, DRAP1, LHFPL4, LINC00229, ENSG00000251569, PDZD11, H2BC6, GABRE, IREB2, PPIE, WDR24, AANAT,
ENSG00000279691, PLEKHB2, MASTL, TM9SF3, DPM2, KPNA1, BLOC1S3, ENSG00000244036, RNU6-433P, VSIG10, LY6G5C, LIAT1, TSNAX, DOCK7, EAPP, LYAR, ZNF41, ENSG00000260209, RNF213, ZFP90, AKAP8, ATG12, SEPTIN7, ANKRD34C-AS1, FEM1A,
TACC3, ENSG00000268400, AC110285.6, ZFAND3-DT, STX3, BPHL, E2F4, NAT9, TTC12, MTF1, ENSG00000234688, TRNT1, PJA2, AC064801.1, TERF2, POLG2, BANP, TIGD6, ELP2, ADISSP, PLSCR1, LHX3, AURKAIP1, GSTK1, PAWR,
TESK2, TRIM65, AOC4P, SNRPE, FUBP3, PPP1R21, MLYCD, EPB41L4B, ARID1A, PFKFB1, SCAPER, AL358933.1, RAB11FIP3, NMD3, ENSG00000274322, ALDOC, SHQ1, ZMYM1, PRDM4, AC100778.3, KPNA5, SLC12A6, NAP1L4, NHERF1, XPOT,
NRAS, ENSG00000278050, POP1, CDC42EP1, SMC3, EIF4A3, MC3R, FLII, SLC25A29, TP53INP1, AKTIP, PHACTR2, ENSG00000253455, ZNF182, FTSJ1, AC009133.2, DDX59-AS1, ZNF805, CIT, RPP40, ENSG00000130703, RAB34, ENSG00000215878, YPEL1, XPOTP1,
PRANCR, MIER1, CBX8, ENSG00000228293, SPATA17, ENSG00000272146, P2RX5, ATG5, GINS3, DSP, SCLT1, HSF2BP, AC134043.2, ENSG00000283635, WASHC4, MIR548AQ, RPF1, TMEM25, AC124276.1, ALDH1A2, VSNL1, RFC1, DOT1L, RPS29, EP400,
RHEX, AC116025.2, CLEC16A, MPC2, ENSG00000268061, PTDSS2, GDAP2, CETN3, ENSG00000255835, RASL10B, PDS5B, SCAND3-AS1, KLC4, FAM110A, PAFAH1B1, TTC1, RAB3GAP1, SCNN1G, TCEANC, AC090826.2, TJP3, ENSG00000257818, ENSG00000268266, MIR3178, APOA1,
PPFIBP2, CRTC2, LOC100507250, ZCRB1, MTO1, ELF3, FLRT3, SWT1, DCAF17, C18orf54, COPS6, RCN1, TKT, ABALON, KLHL12, KLB, OASL2P, FBXO45, AL049796.1, LINC-PINT, MYL12A, TWF1, LTBP4, RPL39, TOMM5,
SELENOS, COA7, ENSG00000137843, CCNG2, UBB, ATP5F1C, ENSG00000226314, ARHGAP26, COX18, ITIH2, LINC02569, SMAGP, MYCBP2-AS1, ZNF200, LDHD, AIDA, NDUFAF6, ENSG00000258924, NUDT1, ZC3H13, ACSL3, SCAI, TMEM205, ZNF557, INAFM1,
SNORD43, SLC45A4, BEND3, ELOVL1, FZD5, GAPDH, ATF6B, RIBC1, AP2M1, AC011450.1, PIGQ, TRIM33, REX1BD, SLC16A5, ENSG00000279086, MTARC1, AP005329.3, C10orf95-AS1, AL137078.1, ZNF281, CEP83, ATP1A1-AS1, DHRS4-AS1, LINC01607, ENPP1,
P2RX4, RGS9BP, PXYLP1, SMC2, COL4A6, ZBTB48, PDCD6IP, ATOSA, CFAP210, SRSF3, STXBP5L, ATP23, ZMYM6, SERAC1, SNAPC3, MIR9-3HG, ZNF226, NUBP1, CNTRL, GTF2A2, NPPB, AL160291.1, SETDB1, ZC3H11A, NIBAN3,
KANSL1L, MIF4GD-DT, SLBP, TMEM126B, TM2D1, AC133550.3, PGLS, EIF6, CCNL2, ENSG00000267340, TUBA4A, ENSG00000255104, ENSG00000182912, TFAM, ENSG00000260420, USP34-DT, KDM1A, WDR46, HOXC5, ATP6V1A, TMEM191C, ENSG00000235790, SNX17, UBXN6, WARS2-AS1,
RMP24, UGGT1, RWDD3, MEGF9, ATXN7L3, CDADC1, ADAM15, FAM168A, TNK2, EIF2AK3-DT, VPS35, TMEM70, METTL9, VPS18, RNU6-929P, TNFRSF10A, DHX37, ENSG00000240006, ARPC1A, CYTH2, CRIPTO, AC111149.2, NUDT16-DT, ENSG00000120709, MIR7160,
OGA, PSMD1, CCNT1, NOC2L, TRIM23, AL355075.4, OXTR, MEF2C-AS1, AMIGO2, KCTD7, RSL1D1, GTSE1, GRAMD1B, ACD, HMGB1, LINC02259, PC, APLP2, CAPN15, ENSG00000277108, ZNF670, UNC50, SLC39A7, CKAP2-DT, PRRT1,
SETD4, FBXO34-AS1, LGALSL, LOC101929408, CRB1, PRELID3A, ENSG00000272523, DNM1, ELL, LRSAM1, FBXO28, WDR55, BPNT2, ANP32B, SH3BGRL3, GORASP2, EEFSEC, MAX, ENSG00000258457, DDIT4, NPHP3-AS1, FGF9, CNIH3, TMEM59, SYMPK,
ZFPL1, C10orf88B, TSFM, AL034548.1, CAST, PML, CADPS, TRIAP1, ENSG00000269307, LOC100996437, NUP155, AC073896.4, NBN, TTC9C, WDFY1, SNORA57, UBXN1, ENSG00000228350, AKR7A2, HNRNPU, CERS5, ENSG00000227482, BMAL1, AC009403.2, MOCS1,
EPHB4, CXXC1, TATDN3, SGPP1, TRPC4AP, SRFBP1, SLC12A2-DT, ENTPD7, DIAPH1, AC114956.3, ENSG00000272916, TOP2A, PSMC3, C11orf71, PPOX, STAR, THADA, UGDH-AS1, SPIN4, ENSG00000203441, MDH1, ENSG00000225760, BMERB1, GSS, LNP1,
RBM22, IL5, ZWILCH, ENSG00000227014, UBAC2-AS1, EIF2B4, RABAC1, ENSG00000258728, B4GALNT1, RTF2, HMGCR, ZNF19, AFG3L1P, GEMIN4, TRIO, HEG1, IGBP1, LRIG3-DT, DPY19L3, HHAT, ENSG00000231770, RWDD2B, C12orf43, ERF, TXLNA,
ZDHHC7, RTKN2, AC007663.4, CC2D1B, MERTK, ENSG00000242073, TECR, VWC2L, ENSG00000273345, BLTP2, FGD4, RRP15, ENSG00000258674, SMARCA2, CCDC86, ENSG00000282996, OGG1, KPTN, POU4F1, UTRN, AL365356.4, ENSG00000261459, MOB3A, ACTR2, RPN2,
ARL6IP4, ENSG00000283515, LRP1-AS, SPATA6L, COPRS, CRELD2, IRX5, SMIM26, LINC02987, PIK3CA-DT, AAGAB, ENSG00000229539, XRN1, YRDC, GPR35, ENSG00000178636, ABCA3, ENSG00000250282, AC005920.1, ENSG00000233108, AC010271.2, LBX2, ENSG00000280440, ENSG00000167807, MRPL47,
AL020997.2, FARSA, ENSG00000267699, SIAH1, CDC27, ELOVL2, ITPKC, PDCD2, SAT1, PSMD4, SERINC3, FBXO24, COX19, SLCO2B1, LINC01820, NLGN2, DUS1L, CLN6, TIMP2, AL162171.1, GUSBP2, FAM9B, TUBG1, APOB, RPL27,
GNPDA2, ENSG00000254732, TSC22D1-AS1, PPIEL, H4C11, RUFY1, AC009087.1, ZNF10, ARMC7, CACNG2, JADE1, FLT3LG, ENSG00000267446, C16orf86, LMNTD2, WFDC3, AHDC1, CCDC83, AP003419.2, EOLA1-DT, SOD2, COLGALT1, PRKG1-AS1, PTPRM, CFAP20,
RBBP9, ENSG00000258982, SEC61A1, ATP5MJ, AC025766.1, ENSG00000154874, AK9, RWDD3-DT, DAP-DT, CXCL2, RSBN1L, DYRK4, PEX39, LEPROT, PDLIM1, BAIAP2-DT, MFSD6, PARG, TMEM101, FOXM1, MED22, CSMD3, EIF2D, ENSG00000236307, ENSG00000279799,
BSCL2, UBQLN2, HARBI1, CPSF4, ENSG00000224311, TFPI, GNL2, AKAP8L, NUP214, RAET1K, TEX38, ENSG00000281873, FAM229B, DEMA1, TBCK, BCAM, ENSG00000226803, GPR156, ANAPC5, SLC25A53, LINC00863, CHTF8, RIC1, MAMDC2, PTGFR,
ATP6V0A2, RUVBL2, DMGDH, H2BC4, H2AZ1, PLCH1, MRPS5, USP47, TTC28-AS1, DAZAP1, AC034102.3, ACOX3, COX6A1, ENSG00000258474, ZFP62, TFPT, EIF3J-DT, SC5D, MEF2D, SLC9A1, DNAJC19, WDR11-DT, ENSG00000115239, AL109614.1, WDR3,
INPP1, NDUFB8, ARHGEF7, AKR1C1, AQP7, ALS2, AC138932.2, ZNF501, USF2, RANBP6, IRF1, LRRC37A3, DAZAP2, BCCIP, TMEM167B, KDM6A, ATP6AP2, PKIB, PPP1R1C, FARSB, TBC1D23, SP4, TSPYL2, TXNDC12, LHFPL5,
AIF1, ITGA7, CSRNP2, DDX52, SEPTIN8, CYSRT1, IMP4, MSX1, SLC3A2, SETD3, HPSE, BCL7B, GORASP1, WASF2, ZFP14, AL034428.1, TRIM74, CIMIP6, CNBP, RAET1E-AS1, TNPO3, ELOF1, ROMO1, ENSG00000219993, ENSG00000282836,
ITGB3BP, TM9SF1, PAXBP1, TMED10, FBXL17, NKX2-1, LOC124904631, C10orf143, PACSIN2, SAT1-DT, RDH10-AS1, YDJC, RIOK1, ARHGEF28, UCHL5, SMG1, SLC9A5, TNRC6C, ZNF865, TRMT1L, TOR1B, ST3GAL1, HOMEZ, MIR300, FAM117B,
RAD1, MORF4L2, MED10, PIH1D1, ENSG00000260735, EXOSC9, TSEN2, IQCH, COX10-DT, DUSP7, COA8, WIPI1, ENSG00000280331, ENSG00000267385, TRIQK, SLF1, DNAJC6, IDI1, CACUL1, TOR1A, HSD17B11, DDHD1, TFB2M, EIF3H, TTC4,
MIR3678, ZNF225, MRPL30, PHF23, DDX51, TMEM138, AC040914.1, SDAD1P1, TMEM255A, FBXO21, RNF44, SANBR, DERL1, ITGAL, WDR1, CDK19, CUTA, UBAP2L, OXSR1, RNF138, C19orf53, EEF2KMT, LGALS1, TNFRSF10C, SMARCC1,
SULF2, AC010336.1, STK17A, RRN3, FOXS1, IFI27L1, FOXB1, PSMG3-AS1, LRIG3, BCL2L2, ZNF136, ATG7, NXNL2, RPS6KB2, ENSG00000187534, INO80B, SEPTIN9-DT, COMMD4, PRDX4, C1orf105, RTL8C, AP001062.2, ANKRD16, RC3H1-DT, AC104662.2
